iModulon: component 14 iModulon
Species: Staphylococcus aureus USA300
Database: iModulonDB, dataset staph_precise
Function: Glucose Dependent Carbon Metabolism
Category: Carbon Source Utilization
Overlap with the known regulon: precision 75%, recall 45%
Method: independent component analysis of an RNA expression compendium

Member genes:
- hutH (USA300HOU_RS00040): histidine ammonia-lyase [Amino acid transport and metabolism]
- deoD (USA300HOU_RS00720): purine-nucleoside phosphorylase [Nucleotide transport and metabolism]
- aldA (USA300HOU_RS00890): aldehyde dehydrogenase [Energy production and conversion]
- yecD (USA300HOU_RS00985): isochorismatase [Secondary metabolites biosynthesis, transport, and catabolism]
- ipdC (USA300HOU_RS00990): indolepyruvate decarboxylase [Amino acid transport and metabolism]
- USA300HOU_RS01005: hypothetical protein [Function unknown]
- murQ (USA300HOU_RS01010): N-acetylmuramic acid 6-phosphate etherase [Function unknown]
- ybbF (USA300HOU_RS01015): permease [Carbohydrate transport and metabolism]
- USA300HOU_RS01020: MurR/RpiR family transcriptional regulator [Transcription]
- msmK (USA300HOU_RS01090): sugar ABC transporter ATP-binding protein [Carbohydrate transport and metabolism]
- malX (USA300HOU_RS01095): maltose ABC transporter substrate-binding protein [Carbohydrate transport and metabolism]
- malC (USA300HOU_RS01100): maltose ABC transporter permease [Inorganic ion transport and metabolism]
- malD (USA300HOU_RS01105): maltose ABC transporter permease [Inorganic ion transport and metabolism]
- lapC (USA300HOU_RS01110): oxidoreductase [Function unknown]
- USA300HOU_RS01115: NADH-dependent dehydrogenase [Function unknown]
- USA300HOU_RS01120: xylose isomerase [Carbohydrate transport and metabolism]
- uhpT (USA300HOU_RS01130): hexose phosphate transporter [Carbohydrate transport and metabolism]
- pflA (USA300HOU_RS01155): pyruvate formate-lyase-activating enzyme [Post-translational modification, protein turnover, and chaperones]
- ssS (USA300HOU_RS01670): hypothetical protein [Amino acid transport and metabolism]
- nanA (USA300HOU_RS01675): N-acetylneuraminate lyase [Carbohydrate transport and metabolism]
- glpT (USA300HOU_RS01785): glycerol-3-phosphate transporter [Carbohydrate transport and metabolism]
- treP (USA300HOU_RS02390): PTS ascorbate transporter subunit IIA [Carbohydrate transport and metabolism]
- treC (USA300HOU_RS02395): glucohydrolase [Carbohydrate transport and metabolism]
- treR (USA300HOU_RS02400): trehalose operon repressor [Transcription]
- araB (USA300HOU_RS02900): ribulokinase [Energy production and conversion]
- tdH (USA300HOU_RS02905): UDP-glucose 4-epimerase
- dhaK (USA300HOU_RS03515): dihydroxyacetone kinase subunit DhaK [Carbohydrate transport and metabolism]
- dhaL (USA300HOU_RS03520): dihydroxyacetone kinase subunit L [Carbohydrate transport and metabolism]
- dhaM (USA300HOU_RS03525): PTS-dependent dihydroxyacetone kinase phosphotransferase subunit DhaM [Carbohydrate transport and metabolism]
- rocD (USA300HOU_RS04745): Ornithine aminotransferase 2 [Amino acid transport and metabolism]
- gudB (USA300HOU_RS04750): NAD-specific glutamate dehydrogenase [Amino acid transport and metabolism]
- glpQ (USA300HOU_RS04760): glycerophosphoryl diester phosphodiesterase [Energy production and conversion]
- USA300HOU_RS05095: hypothetical protein
- sdhC (USA300HOU_RS05740): succinate dehydrogenase cytochrome B558 [Energy production and conversion]
- sdhA (USA300HOU_RS05745): succinate dehydrogenase flavoprotein subunit [Energy production and conversion]
- sdhB (USA300HOU_RS05750): succinate dehydrogenase iron-sulfur subunit [Energy production and conversion]
- sucC (USA300HOU_RS06265): succinyl-CoA ligase subunit beta [Energy production and conversion]
- sucD (USA300HOU_RS06270): succinyl-CoA ligase subunit alpha [Energy production and conversion]
- USA300HOU_RS06740: hypothetical protein
- acnA (USA300HOU_RS06870): aconitate hydratase [Energy production and conversion]
- sucB (USA300HOU_RS07205): dihydrolipoyllysine-residue succinyltransferase component of 2-oxoglutarate dehydrogenase complex [Energy production and conversion]
- sucA (USA300HOU_RS07210): 2-oxoglutarate dehydrogenase E1 component [Energy production and conversion]
- malA (USA300HOU_RS08055): alpha-glucosidase [Carbohydrate transport and metabolism]
- gcvpB (USA300HOU_RS08195): glycine dehydrogenase [Amino acid transport and metabolism]
- gcvpA (USA300HOU_RS08200): glycine dehydrogenase [Amino acid transport and metabolism]
- gcvT (USA300HOU_RS08205): aminomethyltransferase [Amino acid transport and metabolism]
- ycsG (USA300HOU_RS08545): iron transporter [Inorganic ion transport and metabolism]
- ybgL (USA300HOU_RS08550): hypothetical protein [Function unknown]
- accC (USA300HOU_RS08555): acetyl-CoA carboxylase biotin carboxylase subunit [Lipid transport and metabolism]
- accB (USA300HOU_RS08560): acetyl-CoA carboxylase biotin carboxyl carrier protein subunit [Lipid transport and metabolism]
- kipA (USA300HOU_RS08565): allophanate hydrolase [Amino acid transport and metabolism]
- kipI (USA300HOU_RS08570): allophanate hydrolase [Amino acid transport and metabolism]
- icD (USA300HOU_RS08980): isocitrate dehydrogenase (NADP(+)) [Energy production and conversion]
- citZ (USA300HOU_RS08985): citrate synthase [Energy production and conversion]
- alD (USA300HOU_RS09065): alanine dehydrogenase [Amino acid transport and metabolism]
- putA (USA300HOU_RS09380): proline dehydrogenase [Amino acid transport and metabolism]
- pckA (USA300HOU_RS09500): phosphoenolpyruvate carboxykinase (ATP) [Energy production and conversion]
- USA300HOU_RS09540: calcium-binding protein [Function unknown]
- USA300HOU_RS09545: DUF4352 domain-containing protein [Function unknown]
- USA300HOU_RS09550: hypothetical protein
- USA300HOU_RS11525: membrane protein
- deoA (USA300HOU_RS11530): pyrimidine-nucleoside phosphorylase [Nucleotide transport and metabolism]
- deoc2 (USA300HOU_RS11540): 2-deoxyribose-5-phosphate aldolase [Nucleotide transport and metabolism]
- rocF (USA300HOU_RS11670): arginase [Amino acid transport and metabolism]
- glvC (USA300HOU_RS12575): PTS alpha-glucoside transporter subunit IIBC [Carbohydrate transport and metabolism]
- USA300HOU_RS12875: hypothetical protein [Function unknown]
- USA300HOU_RS13205: alanine glycine permease [Amino acid transport and metabolism]
- USA300HOU_RS13605: MFS transporter [Carbohydrate transport and metabolism]
- fbP (USA300HOU_RS13640): fructose 1,6-bisphosphatase [Carbohydrate transport and metabolism]
- sdaaB (USA300HOU_RS13730): L-serine dehydratase, iron-sulfur-dependent subunit beta [Amino acid transport and metabolism]
- USA300HOU_RS13735: transcriptional regulator [Carbohydrate transport and metabolism]
- rocA (USA300HOU_RS13865): 1-pyrroline-5-carboxylate dehydrogenase [Amino acid transport and metabolism]
- drp35 (USA300HOU_RS14590): lactonase [Inorganic ion transport and metabolism]
